MBNL3 (muscleblind like splicing regulator 3)
Homo sapiens, ChIP-Atlas target genes

Method: ChIP-seq peaks within 5 kb of the transcription start site, averaged over public experiments; at most 1,000 genes are listed

Genes ranked by mean peak score (68):
MTRNR2L1, FRG2C, DUX4, FRG2, NPAS4, CCDC200, OPRL1, LKAAEAR1, P4HB, USP17L5, USP17L30, USP17L29, USP17L28, USP17L27, USP17L26, USP17L25, USP17L24, OR2T1, USP17L15, ALKBH3, INSM2, MTRNR2L2, MSH3, DHFR, PABPN1,
XKR7, BAX, USP17L22, USP17L20, SPAAR, PRORP, PPP2R3C, RBL1, IQSEC3, GTF3C3, LOC102724652, CRYAA, POLR2J3, FUS, FBXL19, ILF3, TLCD5, TSLIG1, RBBP4, RNASEK, BACC1, STX16, SNRPB2, UCKL1, LAMP1,
PRMT5, ZNF335, VPS16, PCED1A, HECTD1, WDR74, SMG8, OXA1L, SLC35E2A, TMEM107, MTF2, KAT5, CPLX2, HDAC4, NDUFS7, DNAJC11, TRMO, AARS2
